Organism: Homo sapiens
Source: ChEA3 tissue library, muscle
Content: genes co-expressed with the factor in samples of this tissue

Co-expressed genes (300):
NMNAT1, AP5S1, ZC2HC1C, TRMT2B, OPA3, PGPEP1, ZBTB3, MTFMT, LPIN1, GUCD1, SLC51A, RDH13, URGCP, KICS2, TMEM266, MTG2, SLC35E4, GPR157, PGAM5, DHODH, CEP104, AMFR, RILPL1, WDR97, SMYD4,
FCSK, NUDT19, NR1I3, GSTZ1, LYRM7, PARVB, MRO, KIF1C, NQO2, MARCHF2, POLR3E, ABHD1, RPP14, UBOX5, SMIM12, THAP11, TRIM69, NXPE3, PCBD2, BDH1, NDUFA9, SFMBT1, KANSL3, TRUB2, MIEF2,
ETFB, MKNK2, CIAO3, MAPK12, KCNJ11, SPRYD4, LARGE1, FEM1A, PNPO, PSMG4, NT5C1A, PCYT1A, TAS1R3, TADA2B, FAF1, FAM131A, FBXW5, NFS1, POU6F1, KLHL8, TCAP, ZNF554, COA7, METTL22, AGPAT3,
AP3S2, TAF8, USHBP1, FLII, DNAJA3, OTUD7B, SPG7, HSD11B1L, PLPP7, TBC1D8, ZNF672, KEAP1, MCRIP2, ZNF500, COX10, FAM53B, PRICKLE3, PHKA1, DUSP28, MISO1, PIGH, DUSP3, PPARA, TRIM41, ESRRA,
UBXN2A, KLHL21, FAM185A, ARHGEF10L, BCL2L13, SIRT5, PTCD1, FLAD1, ANKRD9, NDUFAF5, PRKAR2A, RASGRP3, TCEANC2, ALDH1L1, EARS2, SLC25A4, RILP, C3orf18, COQ8A, ASB2, C17orf75, IL12RB1, PTPN20, ACAP1, USP19,
LRRC47, NLRC3, PRKN, COG8, NDUFS1, AFG3L2, FBXO31, NUDCD3, ZNF16, CHCHD3, DHX16, MTRF1, PPP1R3F, SLC25A21, IBA57, ETFBKMT, MFN2, UPB1, CYP3A43, MYORG, LRRC2, TMEM116, SLC2A5, NRG4, ALKBH5,
KLHL33, GID4, ASB11, CIPC, DDX59, HYAL4, CLCN4, TRIM68, NOS1, CLUH, LYSMD1, ATG4D, APBA3, ZBTB47, RPUSD3, MAPKAPK3, MAVS, PGM1, MRRF, PYGM, UBL4A, CAND2, CUL4A, GATB, KLHL30,
FBXO40, DAPK2, KLHL26, NPLOC4, RNF34, P2RX5-TAX1BP3, AMIGO1, USP38, CCDC198, DHTKD1, TBXA2R, RNF157, CC2D1B, KCMF1, PTPN3, ZNF252P, CYC1, MAPT, PEBP4, PXMP4, SLC27A1, ZYG11B, MID2, UCP3, ASB18,
RPL3L, COQ6, LRRC25, VPS4A, COA8, PTCD2, EGLN1, DVL1, PRMT7, HAGH, FBXO34, AKAP1, PERM1, ACOX1, RGS9BP, ABCF3, PHAF1, UQCC1, WDR37, CPT1B, LRRC37A5P, EPM2A, ALDOA, ZNF843, UBAC1,
CACNA2D3, COX15, CHRNB4, FUT1, NUGGC, SDHA, IPO13, WI2-1896O14.1, SNX15, ZFYVE9, PPIP5K1, MAPDA, KBTBD12, PRADC1, MEIOC, QRSL1, RXRA, ETFDH, MMACHC, SVIL, NNT, ACSS2, OGDH, RUNDC1, DNASE1L1,
DOP1B, SLC25A34, EEPD1, PABIR3, SETD3, PDE4DIP, UBIAD1, TRAPPC5, MRPS18B, PRKCQ, SAR1B, ZNF41, EMC3, RPS6KL1, WDR13, NF2, SLC9A2, ANKRD23, CASTOR2, UNC79, VSIG10, P2RY2, B3GALNT2, DGLUCY, ART1,
SLC25A30, UBE2QL1, SLC25A42, LONRF2, GPKOW, IDH2, PFKM, RPP25L, CLIP4, UQCRFS1, DUSP13B, GPD1L, ST8SIA5, SLC22A20P, SYNPO, TMEM145, UBE2D4, ACADSB, PTGR2, LIAS, DIS3L, ASB8, SLC47A1, TNNC1, IL6R

Transcription factor: ZNF584 (zinc finger protein 584)
